Nevus
Homo sapiens, miEAA, HMDD precursor

microRNAs (3):
- hsa-let-7c
- hsa-mir-125b-1
- hsa-mir-125b-2
